Gene class: Aromatic hydrocarbons catabolism
Species: Homo sapiens
Database: Human Protein Atlas

Genes (2):
- EPHX1 (epoxide hydrolase 1)
- EPHX2 (epoxide hydrolase 2)
